# Fatty acid degradation

Organism: Mus musculus
Source: miEAA, KEGG mature

microRNAs (51):
mmu-miR-105, mmu-miR-124-3p, mmu-miR-127-3p, mmu-miR-136-5p, mmu-miR-149-5p, mmu-miR-150-5p, mmu-miR-15a-5p, mmu-miR-181a-5p, mmu-miR-1896, mmu-miR-19a-3p, mmu-miR-19b-3p, mmu-miR-224-5p, mmu-miR-24-3p, mmu-miR-26a-5p, mmu-miR-291a-3p, mmu-miR-294-3p, mmu-miR-295-3p, mmu-miR-301b-3p, mmu-miR-302a-3p, mmu-miR-302b-3p, mmu-miR-302d-3p, mmu-miR-3087-3p, mmu-miR-324-3p, mmu-miR-329-3p, mmu-miR-331-3p,
mmu-miR-335-3p, mmu-miR-340-5p, mmu-miR-3470b, mmu-miR-34b-5p, mmu-miR-362-3p, mmu-miR-362-5p, mmu-miR-376c-3p, mmu-miR-380-3p, mmu-miR-466d-5p, mmu-miR-466f-3p, mmu-miR-466i-3p, mmu-miR-466i-5p, mmu-miR-466k, mmu-miR-466l-5p, mmu-miR-466n-5p, mmu-miR-467f, mmu-miR-5127, mmu-miR-669a-5p, mmu-miR-669f-3p, mmu-miR-669f-5p, mmu-miR-669l-5p, mmu-miR-669n, mmu-miR-669p-5p, mmu-miR-758-3p, mmu-miR-7b-5p,
mmu-miR-9-5p
